Organism: Homo sapiens
Source: Harmonizome dataset Phosphosite Textmining Biological Term Annotations
Set type: biological term
Association: protein-biological term associations by occurrence of biological term in abstracts of publications describing phosphosite on protein
Measurement: association by text-mining

Genes (211):
EPRS1 HTR2A MARCKS H2AX STAT1 TSC2 TNNI3 JAK2 ELK1 RPS6KA6 RPLP2 SMAD2 CARHSP1 EEF2 DEPTOR GSK3A POLR2A APAF1 CREB1 EIF4G1 RPS6KA1 FOS SRC RPS6KA4 MRPL10
MAPK7 RPS3 GSK3B TP63 BAD ATF1 RPS19 PPARGC1A PLD1 PRKAA1 VASP PPP1R9A H3C1 KCNK9 IRS1 CCT2 EPOR FBXW8 AKT2 EEF2K MAPK8 HRAS CHGB EIF2B5 PCBP1
AGTR1 CHEK2 NCBP1 NDRG1 GAB2 SSB PTK2 MAPK3 EIF2S1 GATA4 LRP1 FLT3 SMAD5 AKT1S1 ABCF1 CASP8 DLC1 RANBP3 MAPK1 EIF4G3 FLNA SMAD1 RRN3 PRKCA PPP1R3A
NRGN PRKCD CDK1 RPS6KA5 PRMT3 TIAM1 IGF2BP1 RPL13A H3-3B GRIN1 POLDIP3 NTRK2 RAB34 KRT17 DDR1 MXD1 RAP1GAP GLI1 MAP3K7 TH PPP1R12A RACK1 TBC1D1 WNK1 ETV1
YBX1 FOXO3 GMFB POLR1G TSC1 PTEN HMGN1 EIF4E TP53 NR3C1 H2AC13 GRIA1 RPS6KA2 MAPK14 MITF IGF2BP3 BSN EZR MAP2K1 STAT3 RB1 CDK7 PDPK1 SMAD3 MAP3K5
KARS1 MDM2 H3-3A CAMK2A HSPB1 ATIC STK11 GAP43 AKT1 AR KCND3 GH1 CREM RPS6KB2 PGR RELA RPS6KB1 RPS5 PFKFB2 EIF2AK2 NOS1 LEPR L1CAM PLA2G4A PRKCZ
SLC9A3 DAP3 SLC9A1 FOXO1 RPS6 IKBKB INSR ACACA NR1I2 TBC1D4 GAL STAT5A NFATC4 RPTOR EIF4EBP1 H2BC3 MTOR SRF PIKFYVE RPS6KA3 MAPT BACH2 PDCD4 ATF4 CDKN1B
CIC OSTF1 SGK1 PRKCE DAPK1 CAMK1 MYBPC3 CHUK MCM3 DNAJC5 MEF2A H2AC4 ATXN1 URI1 RICTOR VIM METTL1 CEBPB EGFR FGF2 CAD PLN RARA SOS1 BCKDHA
NFKBIA PPP1R1B EIF6 RBL2 NR4A1 UBTF KCNK3 JUN EIF4B CHGA ESR1

Gene set: ribosomal
